Organism: Mus musculus
Source: Mouse Genome Informatics, Mammalian Phenotype annotations of single-gene genotypes

Genes whose perturbation gives this phenotype (4):
- Otx1 (orthodenticle homeobox 1): Otx1<tm1Sia>/Otx1<tm1Sia> PMID:9077465
- Otx2 (orthodenticle homeobox 2): Otx2<tm1Sia>/Otx2<+> PMID:7590242
- Kif2a (kinesin family member 2A): Kif2a<tm1Noh>/Kif2a<tm1Noh> PMID:12887924
- Sod2 (superoxide dismutase 2, mitochondrial): Sod2<tm1Cje>/Sod2<tm1Cje> PMID:15721992

Further genes annotated to more specific terms (3):
Lef1, Bdnf, Ntf3

Phenotype: abnormal trigeminal V mesencephalic nucleus morphology
any structural anomaly of the group of sensory neurons residing in a long, narrow plate in the midbrain; axons pass with the trigeminal nerve
Identifier: MP:0000906
Synonyms: abnormal mesencephalic trigeminal nucleus morphology
Parent terms: is a abnormal midbrain morphology
Child terms with annotated genes: small mesencephalic trigeminal nucleus (2); absent mesencephalic trigeminal nucleus (1)
